Organism: Homo sapiens
Source: Alliance of Genome Resources disease annotations
Evidence codes: IAGP association of genotype and phenotype

Associated genes (1):
- ACR (acrosin): implicated, IAGP

Disease: spermatogenic failure 87
A spermatogenic failure characterized by total fertilization failure due to inability of mutant sperm to penetrate the zona pellucida that has material basis in homozygous mutation in the ACR gene on chromosome 22q13.33.
Identifier: DOID:0070586
Synonyms: SPGF87
Parent terms: is a autosomal recessive disease; is a spermatogenic failure
